Organism: Homo sapiens
Source: ChEA3 tissue library, fibroblast
Content: genes co-expressed with the factor in samples of this tissue

Co-expressed genes (300):
RP11-214N15.5, RP11-305L7.5, RPS15AP9, KRT8P5, RPL34P33, RP11-538P18.1, CYCSP48, RP11-126D17.1, PGK1P2, AC006445.6, RPL36AP6, AGTR2, PGAM1P2, GAPDHP44, RP11-272G22.2, RP11-147K6.2, RP11-313E4.1, GPR50, POTEKP, CTB-85P21.1, RP11-296A18.5, GAPDHP29, AC099535.4, RP11-44N17.1, RP11-452K20.1,
PKMP4, RPS7P6, PKLR, RP11-1029M24.1, HMGA1P6, PTP4A1P2, RPSAP28, RP11-543B16.2, RP11-388B24.4, RPSAP11, GAPDHP63, TUBB8P6, RPL17P51, GNAI2P1, CTC-260E6.2, EEF1A1P24, RP11-229A12.2, RP11-104D3.2, RP11-343B5.1, RPS8P6, RP11-30K9.7, ACTR3P3, RPS15AP25, RP11-204K16.1, AC068137.13,
RP11-8J9.5, MYL6P2, AC004854.5, AC092573.2, NUS1P4, DPP3P1, ZCCHC12, CTC-448F2.3, RPL7P5, RP4-580O19.2, RP11-252C24.2, AHCYP5, RP11-615I2.3, RP4-803A2.1, RP11-28P17.3, EEF1A1P7, RPS4XP21, CTD-2313D3.1, FTH1P5, VDAC2P2, HPRT1P2, ALDOAP1, EIF4A1P6, CA3, SUMO1P1,
RP11-369G6.2, AC114755.4, SDC4P, PRKAR1AP1, CNN2P10, FCF1P6, CYP4F9P, RP11-536C10.11, CA8, MEMO1P3, VTA1P2, UBBP1, PSMD8P1, RP11-307I14.2, CTD-2122P11.1, GJA6P, PHB1P10, COX5BP1, SHC1P1, EEF1A1P15, RPS4XP17, RP11-451J24.1, EEF1A1P17, ASS1P6, RANP8,
RPL17P20, TCEA1P3, VDAC1P10, BTF3P9, RP11-672L10.5, PRR13P4, CCT4P1, CYCSP33, RPS4XP10, RP11-416L21.2, EIF1P4, RP11-524L6.2, RP11-215P8.1, RPS19P1, CTD-2538A21.1, AF131215.1, TUBB4BP7, LA16C-60G3.7, NPM1P43, TUBB1P1, RP11-467N20.7, RP11-77P16.1, RPL4P4, BLOC1S2P1, AC009413.2,
SLC25A5P5, BTF3P7, HNRNPA3P2, RP11-367O10.1, RP11-543E8.2, RP3-486I3.4, ACTG1P17, RPS23P7, CHTF8P1, DNM1P33, WDR82P2, SERPINH1P1, ESX1, HNRNPKP1, RPSAP31, TBCAP1, RAD23BP2, RP11-560G2.2, EEF1B2P2, COX6CP16, RP11-166J22.1, TECRP2, ATP5MC2P1, RPL12P21, EEF1A1P5,
UBE2WP1, PPIAP22, RP11-759L5.2, CTD-2350C19.5, PPP1R14BP2, AHCYP2, ENTR1P2, AHCYP7, SPANXN3, EEF1A1P10, CA2, CLIC1P1, PRDM13, EIF4A1P10, BET1P1, RP11-440K22.1, DDX6P1, CDC42P5, RP11-411B10.8, HMGA1P8, CSNK1A1L, RCC2P4, RP11-51O6.1, RP11-30M20.1, AC104651.2,
PGK1, NPM1P52, RP11-344H11.5, PDIA3P1, RPL4P3, HMGB3P3, PFN1P10, BTF3L4P3, EEF1A1P16, RP11-697N18.1, RPS3AP22, RP11-747H12.4, POTEJ, KLHL4, H3-5, CTB-52I2.4, B3GAT3P1, RPL39P5, EN2, NPM1P50, ACTN4P1, SMIM45, HOXD13, CD207, TUBBP8,
RPL7P11, AP000593.5, HS6ST2, AD000091.3, CDV3P1, RP11-813P10.2, NKX2-4, RP3-507I15.1, CTC-512J14.7, RRM2P3, GS1-590J6.2, DUSP9, RP11-571E6.1, PFN1P11, AC111200.7, AK4P6, CYCSP38, FTH1P2, SAR1AP1, LA16C-60H5.7, HSPA1L, ARC, NAP1L1P3, AC009506.2, H3P38,
RP11-85G20.2, HSPE1P3, FXYD6P1, DAZAP2P1, SUCLA2P3, RBBP4P2, RP3-417G15.1, KLF2P3, TMED10P1, RP11-561N12.1, PROK2, CDX2, RP11-446E9.1, B3GNT2P1, RIOK3P1, C1DP2, RP3-510O8.3, AC108039.1, HNRNPKP3, RP11-553L6.3, PSMA6P1, ENO1, PRMT1P1, RP11-730G20.2, UBE2NL,
RP11-516A11.1, NUCLEOLINP2, RPL39, RPLP0P6, RP1-22N22.1, TUBAP2, AC000077.2, PABPC3, UBE2Q2P9, UBBP4, AC006539.2, C1QBPP2, CYCSP1, RPSAP53, SPINK2, TUBBP5, OLIG2, RP11-402P6.12, NRARP, RPS4XP16, CYP4F23P, RPS4XP7, PEBP1P2, AP000619.6, HSP90B2P,
RPS4X, PCDH19, YWHABP1, GALNT13, EIF4EP5, RANP6, RP11-478H16.1, RP11-286H14.4, TCP1P1, RP11-638O6.1, TNPO1P2, RPL24P4, NBEAP3, NPM1P8, KCNK9, NMD3P1, CTD-2501O3.2, TUBB8P9, RP11-400K9.2, SHISA8, TAC1, RP11-7D5.2, LONRF3, MAGEB2, RP11-361A23.3

Transcription factor: TBPL2 (TATA-box binding protein like 2)
